Anochetus emarginatus: curated Gene Ontology annotations
Source: UniProt-GOA
Evidence codes: EXP inferred from experiment

extracellular region (cellular component, GO:0005576)
- C0HJZ0 (U1-poneritoxin-Ae1g): located in, EXP PMID:27474999
- C0HJY6 (U1-poneritoxin-Ae1c): located in, EXP PMID:27474999
- C0HJY5 (U1-poneritoxin-Ae1b): located in, EXP PMID:27474999
- C0HJY7 (U1-poneritoxin-Ae1d): located in, EXP PMID:27474999
- C0HJY8 (U1-poneritoxin-Ae1e): located in, EXP PMID:27474999
- C0HJY4 (U1-poneritoxin-Ae1a): located in, EXP PMID:27474999
- C0HJY9 (U1-poneritoxin-Ae1f): located in, EXP PMID:27474999
